Organism: Homo sapiens
Source: Gene Ontology annotations
Aspect: molecular function
Evidence codes: IDA direct assay; IEA electronic annotation; NAS non-traceable author statement

Genes annotated directly (3):
- CDK10: enables, IEA
- CDK1: enables, IDA PMID:1312467; IEA
- CDK2: enables, IDA PMID:1312467; IDA (has input AKT1) PMID:24670654; IDA PMID:28666995; IEA

Complexes and other annotated entities (6):
- Cyclin A1-CDK1 complex: enables, NAS PMID:1312467
- Cyclin A2-CDK1 complex: enables, NAS PMID:1312467
- Cyclin A2-CDK2 complex: enables, IDA PMID:11746698
- Cyclin B1-CDK1 complex: enables, IDA PMID:17495531
- Cyclin-dependent protein kinase-activating kinase complex: enables, IDA PMID:23622515
- General transcription factor TFIIH complex: enables, NAS PMID:22572993

Further genes annotated to more specific terms (27):
CDK17 CDKL4 VRK3 CDKL3 CDK5 CDK4 CDK7 CDK20 CDK16 CDK6 CDK13 CDKL2 CDK12 MOK CDK19 CDK11A CDK3 CDK15 CDKL5 CDK14 CDK11B CCND3 CDKL1 CDK9 CDK18
CDK8 CCNK

GO term: cyclin-dependent protein kinase activity
Cyclin-dependent catalysis of the phosphorylation of an amino acid residue in a protein, usually according to the reaction: a protein + ATP = a phosphoprotein + ADP.
Identifier: GO:0097472
Parent terms: is a protein kinase activity
Child terms with annotated genes: cyclin-dependent protein serine/threonine kinase activity (30)
